Gene set: Carvedilol
Species: Homo sapiens
Database: Harmonizome dataset DrugBank Drug Targets
Description: A member of the class of carbazoles that is an adrenergic antagonist with non-selective beta- and alpha-1 receptor blocking properties which helps in the management of congestive heart failure. (Chemical Entities of Biological Interest Ontology, CHEBI_3441)
Link: http://www.drugbank.ca/drugs/DB01136
Set type: drug
Association: protein-drug associations by manual literature curation
Measurement: association by literature curation

Genes (20):
- SELE (selectin E)
- ADRB1 (adrenoceptor beta 1)
- ADRA1A (adrenoceptor alpha 1A)
- NDUFC2 (NADH:ubiquinone oxidoreductase subunit C2)
- PTGS1 (prostaglandin-endoperoxide synthase 1)
- NPPB (natriuretic peptide B)
- ADRA2C (adrenoceptor alpha 2C)
- ADRA1B (adrenoceptor alpha 1B)
- ADRA2B (adrenoceptor alpha 2B)
- VCAM1 (vascular cell adhesion molecule 1)
- ADRB2 (adrenoceptor beta 2)
- CYP2E1 (cytochrome P450 family 2 subfamily E member 1)
- ADRA2A (adrenoceptor alpha 2A)
- KCNH2 (potassium voltage-gated channel subfamily H member 2)
- ADRA1D (adrenoceptor alpha 1D)
- VEGFA (vascular endothelial growth factor A)
- HIF1A (hypoxia inducible factor 1 subunit alpha)
- GJA1 (gap junction protein alpha 1)
- CYP1A1 (cytochrome P450 family 1 subfamily A member 1)
- XDH (xanthine dehydrogenase)
